Organism: Mus musculus
Source: Enrichr library TRANSFAC and JASPAR PWMs
Set type: genes with a predicted binding motif of a transcription factor near the promoter
Resource: http://jaspar.genereg.net/html/DOWNLOAD/

Genes (16):
- 4930526I15Rik (RIKEN cDNA 4930526I15 gene)
- Atp6v0a2 (ATPase, H+ transporting, lysosomal V0 subunit A2)
- Ccl28 (C-C motif chemokine ligand 28)
- Cfap300 (cilia and flagella associated protein 300)
- Dcdc2c (doublecortin domain containing 2C)
- Edaradd (EDAR associated via death domain)
- Ksr2 (kinase suppressor of ras 2)
- Lim2 (lens intrinsic membrane protein 2)
- Myom2 (myomesin 2)
- Prss35 (serine protease 35)
- Rn4.5s (4.5S RNA)
- Snord116 (small nucleolar RNA, C/D box 116 cluster)
- Snord116l1 (small nucleolar RNA, C/D box 116-like 1)
- Snord116l2 (small nucleolar RNA, C/D box 116-like 2)
- Mucl2 (mucin-like 2)
- Vamp7 (vesicle-associated membrane protein 7)

Set: Lhx3 (mouse)
